PFOCR Pathways 2023
Organism: Homo sapiens
Source: Enrichr
Each entry lists genes read from a pathway figure of a published paper.

PMC6286919 F1: IRF1, CD86, APC, STAT3, CD80, CD28, PTEN, JAK1
PMC5999746 F3: MMP7, CAT, MMP2, FOS, GRB2, MMP9, EGFR
PMC4072696 F9: CDK2, PTEN, GRB2, PDK1, MTOR, MDM2
PMC6287618 F1: MAP3K1, FGF10, TGFA, HBEGF, EGFR, ASB1
PMC5672004 F8: EEF1A1, PAK2, DAPK1, BAD, PLK3, PASK
PMC3889252 F4: TGFB1, SMAD3, SMAD2, SMAD4, SMAD1, SMAD7, SMAD6, TGFBR2
PMC6288187 F1: SMAD3, SMAD2, NOTCH1, ADAM17, SMAD4, ADAM10, VASN, NUMB
PMC6288292 F2: IL1B, GDNF, CXCR4, HGF, TGFA, MSC
PMC6288349 F7: CD4, CXCR4, NLRP3, HLA-C, CCR5
PMC6105724 F6: GSK3B, STAT3, LRP6, GFAP, MTOR
PMC6288939 F4: ATF2, EPO, DAP, TH, PAH, FADD
PMC6288939 F6: CAT, RPS6, MYC, AKT1, PTEN, LIG4, PDK1, MTOR
PMC6289335 F1: CD86, PPA2, CD80, CD28, PTEN, CTLA4, MTOR
PMC2754479 F4: FGF18, FGF17, FGF8, FGFR1, FGFR4, FGFRL1, FGFR3, FGFR2
PMC6289780 F4: IDI1, IDI2, MAS1, KLHL27, LINS1
PMC6290135 F1: TG, DAP, GSS, DOHH, CP
PMC6290322 F4: TRA, BAX, CRK, ELK1, NGF, CDC42
PMC4835044 F8: ASS1, GSK3B, AXL, BRAF, GAS6
PMC6292929 F1: NOTCH1, MYCN, HSF1, SSRP1, CBL
PMC6175639 F8: SMAD3, SMAD2, EGF, LDHA, SLC2A1, PDK1, HIF1A
PMC5398560 F6: TBK1, IRF3, BTK, IFNB1, DDX41
PMC6297716 F4: SMAD3, SND1, SMAD2, SP1, XBP1, ATF6
PMC6299112 F3: MOV10, XRN2, BDNF, AGO2, DROSHA, TENT2
PMC6299398 F3: FBXW7, GSK3B, IRS1, PIK3CA, CTNNB1
PMC6299603 F2: MMP13, HEY2, STAT3, SIRT1, MTOR, JAK2
PMC6300493 F2: WWOX, SMURF2, ATM, BRCA1, ITCH, ATR, RNF20
PMC6300493 F6: CNKSR2, WBP2, SMURF2, TAFAZZIN, SMURF1, WWP1, ITCH, AMOT
PMC6302460 F3: RXRA, BAD, TSC2, TSC1, BRAF, GRB2
PMC6770832 F6: TGFB1, DAXX, FAS, BAX, TGFBR1, FOXO3
PMC6304530 F1: IL22, IL22B, MYC, PTEN, GLS, MTOR
PMC6304566 F9: TGFB1, SMAD3, SMAD2, SMAD4, TIMP1
PMC3157296 F8: AR, EGR1, JUN, PTEN, FKBP5, MTOR, EZH2
PMC5613704 F1: AR, SON, BDNF, AVP, NTS
PMC6305110 F1: APCS, CD86, LAG3, HHLA2, CD80, CTLA4
PMC6305219 F1: CDON, SHH, BOC, SMO, GAS1
PMC6305318 F2: GSK3B, APC, HMGB1, SIRT1, RUNX2
PMC6305530 F1: TLR2, MYD88, NLRP3, TLR8, TLR7, TLR4, TLR3
PMC6305535 F5: TLR2, IL1B, MYD88, CDH1, TLR4
PMC3919808 F9: ENDOG, DIABLO, FAS, HTRA2, FADD, BID
PMC2131730 F4: MYD88, LBP, TIRAP, CD14, TLR4
